SLC15A3 (Homo sapiens): relations recorded in curated interaction databases

SLC15A3 interacts with ABCC1 (IntAct/BioGRID) [PMID 30833792]; ACAD9 (IntAct/BioGRID) [PMID 30833792]; ADAM10 (IntAct/BioGRID) [PMID 30833792]; AGPAT2 (IntAct/BioGRID) [PMID 30833792]; AIFM1 (IntAct/BioGRID) [PMID 30833792]; ALDH3A2 (IntAct/BioGRID) [PMID 30833792]; ALDOA (IntAct/BioGRID) [PMID 30833792]; AMFR (IntAct/BioGRID) [PMID 30833792]; ANKRD13A (IntAct/BioGRID) [PMID 30833792]; AP3D1 (IntAct/BioGRID) [PMID 30833792]; AP3S1 (IntAct/BioGRID) [PMID 30833792]; ARCN1 (IntAct/BioGRID) [PMID 30833792]; ASPH (IntAct/BioGRID) [PMID 30833792]; ATAD3A (IntAct/BioGRID) [PMID 30833792]; ATP13A3 (IntAct/BioGRID) [PMID 30833792]; ATP1A1 (IntAct/BioGRID) [PMID 30833792]; ATP1B1 (IntAct/BioGRID) [PMID 30833792]; ATP1B3 (IntAct/BioGRID) [PMID 30833792]; ATP2A2 (IntAct/BioGRID) [PMID 30833792]; ATP2B1 (IntAct/BioGRID) [PMID 30833792]; ATP5F1A (IntAct/BioGRID) [PMID 30833792]; ATP5F1B (IntAct/BioGRID) [PMID 30833792]; ATP5F1D (IntAct/BioGRID) [PMID 30833792]; ATP5ME (IntAct/BioGRID) [PMID 30833792]; ATP5MF (IntAct/BioGRID) [PMID 30833792].
SLC15A3 interacts with ATP5MG (IntAct/BioGRID) [PMID 30833792]; ATP5PB (IntAct/BioGRID) [PMID 30833792]; ATP5PD (IntAct/BioGRID) [PMID 30833792]; ATP5PF (IntAct/BioGRID) [PMID 30833792]; ATP5PO (IntAct/BioGRID) [PMID 30833792]; AUP1 (IntAct/BioGRID) [PMID 30833792]; CAD (IntAct/BioGRID) [PMID 30833792]; CALCOCO2 (BioGRID) [PMID 25416956]; CAND1 (IntAct/BioGRID) [PMID 30833792]; CAND2 (IntAct/BioGRID) [PMID 30833792]; CANX (IntAct/BioGRID) [PMID 30833792]; CCDC47 (IntAct/BioGRID) [PMID 30833792]; CERS2 (IntAct/BioGRID) [PMID 30833792]; CHCHD2 (IntAct/BioGRID) [PMID 30833792]; CHP1 (IntAct/BioGRID) [PMID 30833792]; CIAO1 (IntAct/BioGRID) [PMID 30833792]; CIAO2B (IntAct/BioGRID) [PMID 30833792]; CKB (IntAct/BioGRID) [PMID 30833792]; CLCC1 (IntAct/BioGRID) [PMID 30833792]; CLGN (IntAct/BioGRID) [PMID 30833792]; CLPB (IntAct/BioGRID) [PMID 30833792]; CLPTM1L (IntAct/BioGRID) [PMID 30833792]; COPA (IntAct/BioGRID) [PMID 30833792]; COPB1 (IntAct/BioGRID) [PMID 30833792]; COPB2 (IntAct/BioGRID) [PMID 30833792].
SLC15A3 interacts with COPE (IntAct/BioGRID) [PMID 30833792]; COPG1 (IntAct/BioGRID) [PMID 30833792]; COPG2 (IntAct/BioGRID) [PMID 30833792]; COQ8B (IntAct/BioGRID) [PMID 30833792]; COX4I1 (IntAct/BioGRID) [PMID 30833792]; COX5A (IntAct/BioGRID) [PMID 30833792]; CTSB (IntAct/BioGRID) [PMID 30833792]; CUL2 (IntAct/BioGRID) [PMID 30833792]; CUX1 (IntAct/BioGRID) [PMID 30833792]; DCAF8 (IntAct/BioGRID) [PMID 30833792]; DDB1 (IntAct/BioGRID) [PMID 30833792]; DDOST (IntAct/BioGRID) [PMID 30833792]; DDX20 (IntAct/BioGRID) [PMID 30833792]; DDX60 (IntAct) [PMID 30833792]; DERL2 (IntAct/BioGRID) [PMID 30833792]; DGKE (IntAct/BioGRID) [PMID 30833792]; DHCR24 (IntAct/BioGRID) [PMID 30833792]; DMAC2 (IntAct/BioGRID) [PMID 30833792]; DNAJB11 (IntAct/BioGRID) [PMID 30833792]; DNAJB12 (IntAct/BioGRID) [PMID 30833792]; DNAJC10 (IntAct/BioGRID) [PMID 30833792]; ECSIT (IntAct/BioGRID) [PMID 30833792]; EI24 (IntAct/BioGRID) [PMID 30833792]; EIF2B3 (IntAct/BioGRID) [PMID 30833792]; EIF2B4 (IntAct/BioGRID) [PMID 30833792].
SLC15A3 interacts with EIF2B5 (IntAct/BioGRID) [PMID 30833792]; EMD (IntAct/BioGRID) [PMID 30833792]; ERLEC1 (IntAct/BioGRID) [PMID 30833792]; ERLIN1 (IntAct/BioGRID) [PMID 30833792]; ERLIN2 (IntAct/BioGRID) [PMID 30833792]; ESYT2 (IntAct/BioGRID) [PMID 30833792]; EVI5L (IntAct/BioGRID) [PMID 30833792]; FAF2 (IntAct/BioGRID) [PMID 30833792]; FANCD2 (IntAct/BioGRID) [PMID 30833792]; FANCI (IntAct/BioGRID) [PMID 30833792]; FAR1 (IntAct/BioGRID) [PMID 30833792]; GALNT3 (IntAct/BioGRID) [PMID 30833792]; GCN1 (BioGRID) [PMID 30833792]; GEMIN4 (IntAct/BioGRID) [PMID 30833792]; GJA1 (IntAct/BioGRID) [PMID 30833792]; GMCL1 (BioGRID) [PMID 25416956]; GOLPH3 (IntAct/BioGRID) [PMID 30833792]; GPR89A (IntAct) [PMID 30833792]; HACD3 (IntAct/BioGRID) [PMID 30833792]; HADHA (IntAct/BioGRID) [PMID 30833792]; HADHB (IntAct/BioGRID) [PMID 30833792]; HAX1 (IntAct/BioGRID) [PMID 30833792]; HEATR1 (IntAct/BioGRID) [PMID 30833792]; HIGD1A (IntAct/BioGRID) [PMID 30833792]; HK1 (IntAct/BioGRID) [PMID 30833792].
SLC15A3 interacts with HK2 (IntAct/BioGRID) [PMID 30833792]; HMGCR (IntAct/BioGRID) [PMID 30833792]; HNRNPAB (IntAct/BioGRID) [PMID 30833792]; HOXA1 (IntAct/BioGRID) [PMID 32296183]; HOXB6 (IntAct/BioGRID) [PMID 30833792]; HSD17B12 (IntAct/BioGRID) [PMID 30833792]; HUWE1 (IntAct/BioGRID) [PMID 30833792]; ILVBL (IntAct/BioGRID) [PMID 30833792]; IPO13 (IntAct/BioGRID) [PMID 30833792]; IPO8 (IntAct/BioGRID) [PMID 30833792]; IPO9 (IntAct/BioGRID) [PMID 30833792]; IQGAP2 (IntAct/BioGRID) [PMID 30833792]; IRAK1 (IntAct/BioGRID) [PMID 30833792]; IRS4 (IntAct/BioGRID) [PMID 30833792]; ITPR2 (IntAct/BioGRID) [PMID 30833792]; KHSRP (IntAct/BioGRID) [PMID 30833792]; KPNB1 (IntAct/BioGRID) [PMID 30833792]; KRT31 (BioGRID) [PMID 25416956]; KRTAP10-3 (BioGRID) [PMID 25416956]; KRTAP12-2 (IntAct/BioGRID) [PMID 32296183]; KRTAP19-2 (IntAct/BioGRID) [PMID 32296183]; KRTAP5-9 (IntAct/BioGRID) [PMID 32296183]; KRTAP9-8 (IntAct/BioGRID) [PMID 32296183]; LAMTOR1 (IntAct/BioGRID) [PMID 30833792]; LBR (IntAct/BioGRID) [PMID 30833792].
SLC15A3 interacts with LMBRD2 (IntAct/BioGRID) [PMID 30833792]; LNPK (IntAct/BioGRID) [PMID 30833792]; LRRC59 (IntAct/BioGRID) [PMID 30833792]; LTN1 (IntAct/BioGRID) [PMID 30833792]; LUC7L (BioGRID) [PMID 30833792]; LUC7L2 (IntAct/BioGRID) [PMID 30833792]; LZTS2 (BioGRID) [PMID 25416956]; MAIP1 (IntAct/BioGRID) [PMID 30833792]; MCM7 (IntAct/BioGRID) [PMID 30833792]; MDFI (IntAct/BioGRID) [PMID 32296183]; MLEC (IntAct/BioGRID) [PMID 30833792]; MLLT11 (IntAct/BioGRID) [PMID 30833792]; MMS19 (IntAct/BioGRID) [PMID 30833792]; MON2 (BioGRID) [PMID 30833792]; MSH6 (IntAct/BioGRID) [PMID 30833792]; MT-ATP8 (IntAct/BioGRID) [PMID 30833792]; MZT2A (IntAct) [PMID 30833792]; NDC1 (IntAct/BioGRID) [PMID 30833792]; NDUFB10 (IntAct/BioGRID) [PMID 30833792]; NOD2 (IntAct/DIP) [PMID 24695226]; NOM1 (IntAct/BioGRID) [PMID 30833792]; NUP210 (IntAct/BioGRID) [PMID 30833792]; OAT (IntAct/BioGRID) [PMID 30833792]; PBXIP1 (IntAct/BioGRID) [PMID 30833792]; PEX19 (IntAct/BioGRID) [PMID 30833792].
SLC15A3 interacts with PGAP4 (IntAct/BioGRID) [PMID 30833792]; PGRMC1 (IntAct/BioGRID) [PMID 30833792]; PHB1 (BioGRID) [PMID 30833792]; PHB2 (IntAct/BioGRID) [PMID 30833792]; PIGK (IntAct/BioGRID) [PMID 30833792]; PIGS (IntAct/BioGRID) [PMID 30833792]; PIGT (IntAct/BioGRID) [PMID 30833792]; PLD3 (IntAct/BioGRID) [PMID 30833792]; PON2 (IntAct/BioGRID) [PMID 30833792]; PPM1G (IntAct/BioGRID) [PMID 30833792]; PPP6C (IntAct/BioGRID) [PMID 30833792]; PRKDC (IntAct/BioGRID) [PMID 30833792]; PTPN1 (IntAct/BioGRID) [PMID 30833792]; PTRH2 (IntAct/BioGRID) [PMID 30833792]; RAB18 (IntAct/BioGRID) [PMID 30833792]; RABL3 (IntAct/BioGRID) [PMID 30833792]; RARS2 (IntAct/BioGRID) [PMID 30833792]; RCN2 (IntAct/BioGRID) [PMID 30833792]; RETREG3 (IntAct/BioGRID) [PMID 30833792]; RHOT2 (IntAct/BioGRID) [PMID 30833792]; RIGI (BioGRID) [PMID 32513696]; RPL14 (IntAct/BioGRID) [PMID 30833792]; RPN1 (IntAct/BioGRID) [PMID 30833792]; RPN2 (IntAct/BioGRID) [PMID 30833792]; RRP1 (IntAct/BioGRID) [PMID 30833792].
SLC15A3 interacts with RRP12 (IntAct/BioGRID) [PMID 30833792]; SACM1L (IntAct/BioGRID) [PMID 30833792]; SCO2 (IntAct/BioGRID) [PMID 30833792]; SDF4 (IntAct/BioGRID) [PMID 30833792]; SEC22B (IntAct/BioGRID) [PMID 30833792]; SEC61B (IntAct/BioGRID) [PMID 30833792]; SGPL1 (IntAct/BioGRID) [PMID 30833792]; SLC15A4 (IntAct/DIP) [PMID 24695226]; SLC1A5 (IntAct/BioGRID) [PMID 30833792]; SLC25A6 (IntAct/BioGRID) [PMID 30833792]; SLC27A2 (IntAct/BioGRID) [PMID 30833792]; SLC27A4 (IntAct/BioGRID) [PMID 30833792]; SLC30A7 (IntAct/BioGRID) [PMID 30833792]; SLC35E1 (IntAct/BioGRID) [PMID 30833792]; SLC39A14 (IntAct/BioGRID) [PMID 30833792]; SLC39A7 (IntAct/BioGRID) [PMID 30833792]; SMG1 (IntAct/BioGRID) [PMID 30833792]; SNRPE (IntAct/BioGRID) [PMID 30833792]; SNRPF (IntAct/BioGRID) [PMID 30833792]; SNX19 (IntAct/BioGRID) [PMID 30833792]; SPTLC1 (IntAct/BioGRID) [PMID 30833792]; SPTLC2 (IntAct/BioGRID) [PMID 30833792]; ST7 (IntAct/BioGRID) [PMID 30833792]; STAU1 (IntAct/BioGRID) [PMID 30833792]; STOML2 (IntAct/BioGRID) [PMID 30833792].
SLC15A3 interacts with STT3A (IntAct/BioGRID) [PMID 30833792]; SURF4 (IntAct/BioGRID) [PMID 30833792]; TBRG4 (IntAct/BioGRID) [PMID 30833792]; TECR (IntAct/BioGRID) [PMID 30833792]; THADA (IntAct/BioGRID) [PMID 30833792]; TIMM13 (IntAct/BioGRID) [PMID 30833792]; TIMM50 (IntAct/BioGRID) [PMID 30833792]; TIMM8B (IntAct/BioGRID) [PMID 30833792]; TM9SF3 (IntAct/BioGRID) [PMID 30833792]; TMED10 (IntAct/BioGRID) [PMID 30833792]; TMEM259 (IntAct/BioGRID) [PMID 30833792]; TMX3 (IntAct/BioGRID) [PMID 30833792]; TNPO1 (IntAct/BioGRID) [PMID 30833792]; TNPO3 (IntAct/BioGRID) [PMID 30833792]; TRAM1 (IntAct/BioGRID) [PMID 30833792]; TRIM27 (BioGRID) [PMID 25416956]; TRIP13 (IntAct/BioGRID) [PMID 30833792]; TRIP6 (BioGRID) [PMID 25416956]; TTN (IntAct/BioGRID) [PMID 30833792]; TUBA1A (BioGRID) [PMID 30833792]; TUBA1C (IntAct/BioGRID) [PMID 30833792]; TUBA3C (IntAct) [PMID 30833792]; TUBA3D (IntAct) [PMID 30833792]; TUBB2A (IntAct/BioGRID) [PMID 30833792]; TUBB4A (IntAct/BioGRID) [PMID 30833792].
SLC15A3 interacts with TUBB6 (IntAct/BioGRID) [PMID 30833792]; TUBB8 (IntAct/BioGRID) [PMID 30833792]; TUBGCP2 (IntAct/BioGRID) [PMID 30833792]; UBR4 (IntAct/BioGRID) [PMID 30833792]; VCP (IntAct/BioGRID) [PMID 30833792]; VDAC1 (IntAct/BioGRID) [PMID 30833792]; VDAC2 (IntAct/BioGRID) [PMID 30833792]; VKORC1 (BioGRID) [PMID 21103663]; VPS4A (IntAct/BioGRID) [PMID 30833792]; XPO1 (IntAct/BioGRID) [PMID 30833792]; XPOT (IntAct/BioGRID) [PMID 30833792]; YIF1B (IntAct/BioGRID) [PMID 30833792]; YTHDF2 (IntAct/BioGRID) [PMID 30833792]; YWHAE (IntAct/BioGRID) [PMID 30833792].